# GCGGGUG

Organism: Mus musculus
Source: miEAA, miRBase Seed family mature

microRNAs (2):
- mmu-miR-6409
- mmu-miR-7045-5p
